Compound: PD138360
Species: Homo sapiens
Database: Probes & Drugs

Targets (4):
- CTSS (cathepsin S): biochemical pActivity 4.51
- CTSB (cathepsin B): biochemical pActivity 4.19
- CTSL (cathepsin L): biochemical pActivity 4.58
- CTSK (cathepsin K): biochemical pActivity 7.08
